microRNA set: GO0001711 endodermal cell fate commitment
Species: Mus musculus
Database: miEAA, miRWalk GO mature

microRNAs (4):
- mmu-miR-200a-3p
- mmu-miR-324-3p
- mmu-miR-470-5p
- mmu-miR-9-5p
